negative regulation of muscle hyperplasia
Mus musculus, Gene Ontology annotations

Any process that stops, prevents, or reduces the frequency, rate, or extent of muscle hyperplasia.

Identifier: GO:0014740
Parent terms: is a regulation of muscle hyperplasia; is a negative regulation of muscle adaptation
Regulates: negatively regulates muscle hyperplasia
Aspect: biological process
Evidence codes: IEA electronic annotation; IMP mutant phenotype; ISO sequence orthology

Genes annotated directly (2):
- Nos3 (nitric oxide synthase 3, endothelial cell): involved in, IMP PMID:9466966
- Klf4 (Kruppel-like transcription factor 4 (gut)): involved in, ISO; IEA
